regulation of ketone biosynthetic process
Homo sapiens, Gene Ontology annotations

Any process that modulates the frequency, rate or extent of the chemical reactions and pathways resulting in the formation of a ketone, carried out by individual cells.

Identifier: GO:0010566
Parent terms: is a regulation of biosynthetic process; is a regulation of ketone metabolic process; is a regulation of small molecule metabolic process
Regulates: regulates ketone biosynthetic process
Child terms with annotated genes: regulation of ubiquinone biosynthetic process (2); regulation of aldosterone biosynthetic process (8); regulation of cortisol biosynthetic process (7); regulation of progesterone biosynthetic process (3); regulation of testosterone biosynthetic process (8)
Aspect: biological process
Evidence codes: IEA electronic annotation; ISS sequence or structural similarity

Genes annotated directly (1):
- SIRT5 (sirtuin 5): involved in, ISS; IEA

Further genes annotated to more specific terms (21):
- ADCK2 (aarF domain containing kinase 2)
- ADM (adrenomedullin)
- AKR1C3 (aldo-keto reductase family 1 member C3)
- BGLAP (bone gamma-carboxyglutamate protein)
- BMP2 (bone morphogenetic protein 2)
- BMP5 (bone morphogenetic protein 5)
- BMP6 (bone morphogenetic protein 6)
- CLCN2 (chloride voltage-gated channel 2)
- CREB1 (cAMP responsive element binding protein 1)
- DAB2 (DAB adaptor protein 2)
- DGKQ (diacylglycerol kinase theta)
- DKK3 (dickkopf Wnt signaling pathway inhibitor 3)
- DKKL1 (dickkopf like acrosomal protein 1)
- EGR1 (early growth response 1)
- FANCD2OS (FANCD2 opposite strand)
- GGCX (gamma-glutamyl carboxylase)
- GPRC6A (G protein-coupled receptor class C group 6 member A)
- H6PD (hexose-6-phosphate dehydrogenase/glucose 1-dehydrogenase)
- PPTC7 (protein phosphatase targeting COQ7)
- REST (RE1 silencing transcription factor)
- WNT4 (Wnt family member 4)
